Organism: Schizosaccharomyces pombe
Source: Gene Ontology annotations
Aspect: molecular function
Evidence codes: IBA biological aspect of ancestor; IEA electronic annotation

Genes annotated directly (2):
- msm1: enables, IEA; IBA
- rar1: enables, IEA; IBA

GO term: methionine-tRNA ligase activity
Catalysis of the reaction: ATP + L-methionine + tRNA(Met) = AMP + diphosphate + L-methionyl-tRNA(Met).
Identifier: GO:0004825
Synonyms: methionyl-tRNA synthetase activity
Parent terms: is a aminoacyl-tRNA ligase activity
